Organism: Homo sapiens
Source: GeneSigDB
Tissue: Breast
Study organism: Human
Platform: Custom cDNA Array
Source paper: PMID 16518402, SuppTable11

Genes (49):
ADHFE1, ANKH, ATP6V1C1, CA2, CHMP4C, COG1, COG2, COPS5, ECI1, EXT1, FABP4, FGFR4, FOSL2, FOXJ1, FOXK2, FUS, FZD6, GPS1, IRAG2, JPT1, KRT5, MAL2, MAPK9, MTFR1, MTSS1,
MYC, NASP, NCOA2, NSMAF, PAG1, PCBP2, PDE7A, RAB2A, RB1CC1, RFTN1, RFX2, RP11-69E11.4, TMEM65, TNFRSF11B, TOB1, TPD52, TRIO, UBR5, UQCRB, YPEL2, ZBTB10, ZHX2, ZNF174, ZNF704

Signature: Breast_Adler06_57genes
SuppTable 1. DNA amplification associated with wound signature expression. Identity  chromosomal location  and description of 57 cDNA probes that showed enriched amplification in association with the wound signature.
